Organism: Aspergillus nidulans FGSC A4
Source: Gene Ontology annotations
Aspect: molecular function
Evidence codes: IDA direct assay; IEA electronic annotation

Genes annotated directly (2):
- ANID_20006 (LAGLIDADG endonuclease): enables, IDA PMID:12654010; IDA PMID:12758073; IDA PMID:9256423
- ANIA_03035 (putative exonuclease): enables, IEA

Further genes annotated to more specific terms (32):
- ANIA_00126 (mismatch repair ATPase MLH1)
- slx4 (protein slx4)
- ANIA_10962 (DNA cross-link repair protein PSO2)
- pol2
- ANIA_04736 (DNA-(apurinic or apyrimidinic site) lyase APN2)
- ANIA_07325 (DNA-directed DNA polymerase delta POL3)
- ANIA_06678
- ANIA_00730 (exonuclease V)
- ANIA_06728 (uncharacterized protein)
- ANIA_04964 (TatD family hydrolase)
- ANIA_00437 (putative DNA repair protein)
- ANIA_04087 (ribosomal 40S subunit protein S3)
- ANIA_10978 (endonuclease III domain-containing protein)
- ANIA_02185 (ribonuclease)
- fen1
- slx1
- mus81
- ANIA_03629 (putative formamidopyrimidine-DNA glycosylase)
- ANIA_10555 (uncharacterized protein)
- ANIA_06682 (8-oxoguanine glycosylase OGG1)
- ANIA_08713 (ssDNA endodeoxyribonuclease RAD1)
- ANIA_01564 (putative DNA mismatch repair protein)
- ANIA_04425 (3'-5'-exodeoxyribonuclease)
- ANIA_00141 (tRNA (uracil(54)-C(5))-methyltransferase)
- ANIA_05216 (ssDNA endodeoxyribonuclease RAD2)
- ANIA_03653 (bifunctional ATP-dependent DNA helicase/ssDNA endodeoxyribonuclease DNA2)
- ANIA_00040 (DNA-directed DNA polymerase gamma MIP1)
- ANIA_06316 (ATP-binding mismatch repair protein PMS1)
- ANIA_00604 (UV-endonuclease UVE-1)
- ANIA_03947 (DNA-(apurinic or apyrimidinic site) lyase APN1)
- ANIA_00556
- ANIA_03186 (crossover junction endodeoxyribonuclease)

GO term: DNA nuclease activity
Catalysis of the cleavage of ester linkages within deoxyribonucleic acid.
Identifier: GO:0004536
Synonyms: deoxyribonuclease activity
Parent terms: is a nuclease activity; is a catalytic activity, acting on DNA
Child terms with annotated genes: DNA endonuclease activity (25); DNA exonuclease activity (12)
